Phenotype: mammary gland hypoplasia
Species: Mus musculus
Database: Mouse Genome Informatics, Mammalian Phenotype annotations of single-gene genotypes
Description: decrease in the number of normal cells in normal arrangement in the mammary gland, typically resulting in decreased size
Identifier: MP:0003344
Synonyms: breast hypoplasia; Brustdruese hypoplasia; glandula mammaria hypoplasia; Lactiferous gland hypoplasia; lactiferous gland hypoplasia; Lobe of breast hypoplasia
Parent terms: is a abnormal mammary gland morphology

Genes whose perturbation gives this phenotype (2):
- Lbh (limb-bud and heart): Lbh<tm1.2Kbri>/Lbh<tm1.2Kbri> PMID:23495064
- Kiss1r (KISS1 receptor): Kiss1r<tm1Gstn>/Kiss1r<tm1Gstn> PMID:14652023
